MP_ABNORMAL_ADAPTIVE_THERMOGENESIS
Mus musculus, MSigDB 2026.2.Mm, Mammalian Phenotype Ontology

anomaly in the regulated production of heat in response to short term environmental changes, such as stress, diet or reduced temperature, often resulting in metabolic inefficiency or death

Exact source: MP:0011019

Members (98):
Acad8 Acadl Acadm Acads Acadvl Acot13 Acss1 Adcyap1 Adgra1 Adipoq Adipor1 Adipor2 Adora2b Agrp Arrdc3 B4galt5 C2cd5 Cav1 Cd36 Cebpb Ces1g Chd7 Cidea Cidec Cox7a2l
Cpe Cpt1b Cspg4 Ddc Decr1 Dio2 Dlg4 Drd1 Drd2 Edn2 Eepd1 Elovl3 Emc7 Esrra Etfbkmt Fabp3 Ffar4 Fgf21 G0s2 Gadd45g Ghrl Gpd2 Gpr158 Gpr45 Gtf2ird1
Hilpda Hsd17b14 Htt Igf2bp2 Il10 Kcnab2 Kdm3a Kit Lcn2 Lep Lepr Letmd1 Lrp6 Mc5r Mchr1 Mcrip2 Ncoa3 Nmu Npffr2 Nr1d1 Opn3 Plac8 Plin1 Plin3 Pm20d1
Pnpla2 Pnpla8 Pnrc2 Ppara Ppargc1a Ppargc1b Rab44 Runx2 Ryr1 Slc25a48 Sln Socs7 Thra Timp3 Tk2 Tnfrsf1a Tph2 Trpv1 Tshr Tyk2 Ucp1 Ulk2 Zdhhc4
